UDP-N-acetylglucosamine metabolic process
Canis lupus familiaris, Gene Ontology annotations

The chemical reactions and pathways involving UDP-N-acetylglucosamine, a substance composed of N-acetylglucosamine, a common structural unit of oligosaccharides, in glycosidic linkage with uridine diphosphate.

Identifier: GO:0006047
Synonyms: UDP-N-acetylglucosamine metabolism
Parent terms: is a amino sugar metabolic process; is a nucleotide-sugar metabolic process
Child terms with annotated genes: UDP-N-acetylglucosamine biosynthetic process (9)
Aspect: biological process
Evidence codes: IBA biological aspect of ancestor; IEA electronic annotation

Genes annotated directly (4):
- GNE (glucosamine (UDP-N-acetyl)-2-epimerase/N-acetylmannosamine kinase): involved in, IEA
- GFPT1 (glutamine--fructose-6-phosphate transaminase 1): involved in, IEA
- B4GALNT2 (beta-1,4-N-acetyl-galactosaminyltransferase 2): involved in, IBA; IEA
- GFPT2 (glutamine-fructose-6-phosphate transaminase 2): involved in, IEA

Further genes annotated to more specific terms (7):
- GNPDA1 (glucosamine-6-phosphate deaminase 1)
- GNPDA2 (glucosamine-6-phosphate deaminase 2)
- GNPNAT1 (glucosamine-phosphate N-acetyltransferase 1)
- LOC606974 (UDP-N-acetylhexosamine pyrophosphorylase-like protein 1)
- LOC607011 (UDP-N-acetylhexosamine pyrophosphorylase-like protein 1)
- PGM3 (phosphoglucomutase 3)
- UAP1 (UDP-N-acetylglucosamine pyrophosphorylase 1)
